Organism: Homo sapiens
Source: Alliance of Genome Resources disease annotations
Evidence codes: IAGP association of genotype and phenotype; IEA electronic annotation

Associated genes (1):
- VPS11 (VPS11 core subunit of CORVET and HOPS complexes): implicated via orthology, IEA based on PEP5 (Sce), vps11 (Dre) | implicated, IAGP

Disease: hypomyelinating leukodystrophy 12
A hypomyelinating leukodystrophy characterized by autosomal recessive inheritance of severely delayed or even lack of psychomotor development that becomes apparent in the first months of life, acquired microcephaly and delayed myelination that has material basis in homozygous mutation in the VPS11 gene on chromosome 11q23.
Identifier: DOID:0060796
Synonyms: HLD12; neuroaxonal dystrophy, VPS11-related
Parent terms: is a autosomal recessive disease; is a hypomyelinating leukodystrophy
